Organism: Homo sapiens
Source: Human Phenotype Ontology gene annotations

Genes with this phenotype in their diseases (3):
- AKT1 (AKT serine/threonine kinase 1): Proteus syndrome (ORPHA:744, frequent)
- HRAS (HRas proto-oncogene, GTPase): Woolly hair nevus (ORPHA:79414, frequent)
- XPA (XPA, DNA damage recognition and repair factor): xeroderma pigmentosum group A (OMIM:278700, 1/1)

Phenotype: Verrucous epidermal nevus
A type of epidermal nevus (which represent Blaschkoid hamartomas of the skin that result from mosaic post-zygotic mutations) that appears as skin-colored-to-brown, sharply demarcated, papillomatous papules that coalesce into plaques. The majority of these nevi are either present at birth or occur within the first year of life.
Identifier: HP:0034275
Parent terms: is a Epidermal nevus
